Organism: Dictyostelium discoideum
Source: Gene Ontology annotations
Aspect: molecular function
Evidence codes: IDA direct assay

Genes annotated directly (1):
- poxA: enables, IDA PMID:29242189

GO term: iodide peroxidase activity
Catalysis of the reactions: (1) 2 iodide + H2O2 + 2 H+ = diiodine + 2 H2O; (2) [thyroglobulin]-L-tyrosine + iodide + H2O2 + H+ = [thyroglobulin]-3-iodo-L-tyrosine + 2 H2O; (3) [thyroglobulin]-3-iodo-L-tyrosine + iodide + H2O2 + H+ = [thyroglobulin]-3,5-diiodo-L-tyrosine + 2 H2O; (4) 2 [thyroglobulin]-3,5-diiodo-L-tyrosine + H2O2 = [thyroglobulin]-L-thyroxine + [thyroglobulin]-dehydroalanine + 2 H2O; (5) [thyroglobulin]-3-iodo-L-tyrosine + [thyroglobulin]-3,5-diiodo-L-tyrosine + H2O2 = [thyroglobulin]-3,3',5-triiodo-L-thyronine + [thyroglobulin]-dehydroalanine + 2 H2O.
Identifier: GO:0004447
Parent terms: is a haloperoxidase activity
